Abnormal Mitochondrial Crista Morphology MP:0011635
Mus musculus, Enrichr library MGI Mammalian Phenotype Level 4 2024

Set type: genes associated with a phenotype
Resource: http://www.informatics.jax.org/

Genes (33):
- Abcg2 (ATP binding cassette subfamily G member 2 (Junior blood group))
- Acad8 (acyl-Coenzyme A dehydrogenase family, member 8)
- Adgrg6 (adhesion G protein-coupled receptor G6)
- Afg3l2 (AFG3-like AAA ATPase 2)
- ATP5MF-PTCD1
- Bcs1l (BCS1 homolog, ubiquinol-cytochrome c reductase complex chaperone)
- Bmi1 (Bmi1 proto-oncogene, polycomb ring finger)
- Cd44 (CD44 antigen)
- Cdk5rap1 (CDK5 regulatory subunit associated protein 1)
- Chchd10 (coiled-coil-helix-coiled-coil-helix domain containing 10)
- Chdh (choline dehydrogenase)
- Cisd2 (CDGSH iron sulfur domain 2)
- Dguok (deoxyguanosine kinase)
- Dnm2 (dynamin 2)
- Fbxo24 (F-box protein 24)
- Hacd2 (3-hydroxyacyl-CoA dehydratase 2)
- Hgsnat (heparan-alpha-glucosaminide N-acetyltransferase)
- Hprt1 (hypoxanthine phosphoribosyltransferase 1)
- Htra2 (HtrA serine peptidase 2)
- Immt (inner membrane protein, mitochondrial)
- Lrrk2 (leucine-rich repeat kinase 2)
- Muc2 (mucin 2)
- Ndufa13 (NADH:ubiquinone oxidoreductase subunit A13)
- Ndufs4 (NADH:ubiquinone oxidoreductase core subunit S4)
- Noa1 (nitric oxide associated 1)
- Npc1 (NPC intracellular cholesterol transporter 1)
- Pex13 (peroxisomal biogenesis factor 13)
- Pla2g6 (phospholipase A2, group VI)
- Slc8a1 (solute carrier family 8 (sodium/calcium exchanger), member 1)
- Tk2 (thymidine kinase 2, mitochondrial)
- Tmem70 (transmembrane protein 70)
- Tulp2 (TUB like protein 2)
- Vcp (valosin containing protein)
